PKNOX1 human tf ARCHS4 coexpression
Homo sapiens, Enrichr library ARCHS4 TFs Coexp

Set type: genes whose expression correlates most with the named gene across public RNA-seq samples
Resource: http://amp.pharm.mssm.edu/archs4

Genes (299):
PKD1L2 RP4-576H24.2 LHFPL5 ADRB3 TOGARAM2 KCNG4 ZNF26 TMEM116 AP006285.2 ZNF66 MS4A2 ZNF8 ZSWIM1 ZDHHC15 CCNB3P1 GLB1L3 LINC02210 C2orf92 SLC4A5 HTN1 GRM2 DGKA CDKL5 SPATA6L FBXL2
LINC02898 MC2R P2RX5-TAX1BP3 ZNF665 GABRE RP11-12A20.4 ZNF333 AC079753.4 EXOC3L4 BCAS4 RP11-73E6.2 ZBTB8B CTD-3148I10.9 SLC14A2 AC083899.1 TREML2 LLPH LRRC74B PDE4C LPO OLAH RPS6KA5 ASB3 FOXL2NB TMEM212
RPSAP52 RD3 IGHVII-30-43 DHODH SSX13P ZNF713 AL138479.3 ZNF556 KB-1980E6.2 FAM221A RP11-619A10.1 PCBD2 GNRHR2 AC110926.4 IZUMO2 RP11-216M21.1 GTF2IP7 CDK15 NPAP1 AC156455.2 SMCO4 AP1S3 ANKLE1 NUP98 SPIRE2
NMRK1 MTND6P5 RP5-1000K24.2 ZNF829 HNRNPA1P54 RP11-452D2.2 ZNF850 HCAR1 PGBD4 AP006285.1 RP1-130L23.1 RP11-310N16.1 ZNF385C IRAK1BP1 ZBTB8A RP11-307A17.2 NKAP LRMDA NLRP11 LRFN1 WTIP PCDHA9 KLC3 OLA1P3 HOGA1
FBXO24 RP11-15G8.1 KIR3DX1 BEST1 ZNF99 YAF2 EFHC1 RGS9 METTL6 RP11-749H20.3 SSTR2 ALG14 GMEB1 OR7D2 PPP1R1C TMEM266 TMEM78 CFAP92 SMAGP CTD-2554C21.2 MCF2L2 PHACTR2P1 THAP12P9 RP11-339B9.1 RAD51D
CTC-281F24.3 KLHL32 C10orf53 LASP1NB KCTD6 ZNF891 GLP1R RBM28 PRR19 CCDC122 ORC4 SCLY CCDC150 TBC1D32 CHST12 SLC2A11 PPP5D1P MANSC1 IBA57 DRC5 CFAP74 SLC60A2 RPS6KL1 RP11-44F14.1 AL365202.1
AC016712.1 ADAMTSL3 RP3-393P12.1 ZNF793 TLK1 PCDHGA8 RPAIN NOS1 GYG2P1 RP11-697H10.1 ZNF506 GLRA3 CDY4P ADGRD2 LYPD5 FOXI2 ZNF969P YWHAQP5 TNFRSF13C AKR1B15 C4orf36 TRNAU1AP GOLGA2P11 SPATA2P1 ASB18
RP11-574E24.3 RP11-551L14.4 DISP2 ZBTB3 NANOG SHISAL2A TAC4 DGKB ZNF716 CCN5 RP11-483G21.3 ATP1A4 GALR1 ZNF292 FLJ42102 ADAMTS4 PDE11A EFCAB11 C2orf81 TMC7 RP11-570L14.1 KIF6 SERF1A PCDH11Y TMEM192
GPR137C AP4S1 RP11-74M13.4 MYCBPAP VENTXP4 RUNDC3B ZNF442 TPTE2P2 MDS2 KCNJ5 DCAKD CEACAM22P ZNF774 HYKK TSLIG3C GABRB2 PRDM6 TRAPPC2 EYA3 FAM180B MAB21L3 RP11-169L17.3 KCNK10 RWDD1 KASH5
AC073065.3 TFAP4 RP11-722G7.1 ACKR2 USHBP1 PRDM5 ZNF674 MAS1 CRX ZNF273 INO80C HYPK KLF2P4 PTCHD1 ZNF835 PCDHB1 TLCD2 TM2D1 PIGP RP11-286N22.8 RP11-1109M24.14 ARL10 SLC35E3 RP11-455G16.1 LYRM4
OTUD6A HTN3 MTAP TMEM105 NIM1K EPB41L4A FAM228B PLA2G4C NUGGC RP11-386I23.1 PDCD6IPP2 MARCHF3 RPS6P20 XPNPEP3 RILPL1 SPMIP5 LY6G6E PARP11 NPFFR1 ZNF347 CA5A CATSPERG RP11-252A24.2 SEH1L MORN3
C1orf167 GNG4 ZNF570 NR2E1 SSX7 RP11-586D19.1 UQCRHL RNFT2 GTF2IRD2 PCDHA10 MRPS17P1 PPEF1 TMEM213 CTD-2521M24.4 GEMIN6 MBD5 SLC44A3-AS1 PAAF1 HTR3B CFAP97D1 ZNF814 RPL23AP35 CHRNB1 EIF4E
